# male pronucleus assembly

Organism: Bos taurus
Source: Gene Ontology annotations
Aspect: biological process
Evidence codes: IDA direct assay

The conversion at fertilization of the inactive sperm nucleus into a male pronucleus with its chromosomes processed for the first zygotic division.

Genes annotated directly (1):
- WBP2NL (WBP2 N-terminal like): involved in, IDA PMID:17289678

Identifier: GO:0035039
Parent terms: is a nucleus organization; is a organelle assembly; part of single fertilization
